Organism: Escherichia coli K-12
Source: Gene Ontology annotations
Aspect: molecular function
Evidence codes: IBA biological aspect of ancestor; IDA direct assay; IEA electronic annotation; IMP mutant phenotype; ISM sequence model

Genes annotated directly (10):
- ccmH (holocytochrome c synthase CcmH component): enables, ISM PMID:9914305
- grxC (reduced glutaredoxin 3): enables, IDA PMID:7937896
- dsbD (thiol-disulfide exchange protein DsbD): enables, IDA PMID:12004064; IDA PMID:7628442; IMP PMID:8917542; IBA
- dnaJ (chaperone protein DnaJ): enables, IDA PMID:11732919
- trxC (thioredoxin 2): enables, IMP PMID:9755155; IEA; IBA
- dsbC (protein disulfide isomerase DsbC): enables, IMP PMID:19965429
- trxA (thioredoxin 1): enables, IDA PMID:10464247; IEA; IBA
- dsbB (protein thiol:quinone oxidoreductase DsbB): enables, IMP PMID:8430071; IEA; IBA
- grxA (reduced glutaredoxin 1): enables, IDA PMID:9497290; IEA
- dsbA (thiol:disulfide oxidoreductase DsbA): enables, IDA PMID:1429594; IMP PMID:1934062; IMP PMID:7487336; IBA

Further genes annotated to more specific terms (2):
trxB, ahpF

GO term: protein-disulfide reductase activity
Catalysis of the reaction: a protein with reduced sulfide groups = a protein with oxidized disulfide bonds.
Identifier: GO:0015035
Synonyms: peptide disulfide oxidoreductase activity; peptide disulphide oxidoreductase activity; protein disulfide oxidoreductase activity; protein disulfide-oxidoreductase activity; protein disulphide oxidoreductase activity
Parent terms: is a disulfide oxidoreductase activity; is a catalytic activity, acting on a protein
Child terms with annotated genes: protein-disulfide reductase (glutathione) activity (1); protein-disulfide reductase [NAD(P)H] activity (4)
